Compound: SARMAZENIL
Species: Homo sapiens
Database: Probes & Drugs

Targets (16):
- GABRD (gamma-aminobutyric acid type A receptor subunit delta): biochemical pActivity 8.2
- GABRG3 (gamma-aminobutyric acid type A receptor subunit gamma3): biochemical pActivity 8.2
- GABRA6 (gamma-aminobutyric acid type A receptor subunit alpha6): biochemical pActivity 8.2
- GABRG1 (gamma-aminobutyric acid type A receptor subunit gamma1): biochemical pActivity 8.2
- GABRA4 (gamma-aminobutyric acid type A receptor subunit alpha4): biochemical pActivity 8.2
- GABRE (gamma-aminobutyric acid type A receptor subunit epsilon): biochemical pActivity 8.2
- GABRG2 (gamma-aminobutyric acid type A receptor subunit gamma2): biochemical pActivity 8.2
- GABRP (gamma-aminobutyric acid type A receptor subunit pi): biochemical pActivity 8.2
- GABRB1 (gamma-aminobutyric acid type A receptor subunit beta1): biochemical pActivity 8.2
- GABRA1 (gamma-aminobutyric acid type A receptor subunit alpha1): biochemical pActivity 8.2
- GABRB2 (gamma-aminobutyric acid type A receptor subunit beta2): biochemical pActivity 8.2
- GABRA3 (gamma-aminobutyric acid type A receptor subunit alpha3): biochemical pActivity 8.2
- GABRA5 (gamma-aminobutyric acid type A receptor subunit alpha5): biochemical pActivity 8.2
- GABRB3 (gamma-aminobutyric acid type A receptor subunit beta3): biochemical pActivity 8.2
- GABRQ (gamma-aminobutyric acid type A receptor subunit theta): biochemical pActivity 8.2
- GABRA2 (gamma-aminobutyric acid type A receptor subunit alpha2): biochemical pActivity 8.2
